Organism: Homo sapiens
Source: miEAA, miRTarBase mature

microRNAs (1):
hsa-miR-34a-5p

microRNA set: DDAH2
